# Krabbe disease

Organism: Mus musculus
Source: miEAA, MNDR mature

microRNAs (4):
- mmu-miR-126b-5p
- mmu-miR-126a-5p
- mmu-miR-126a-3p
- mmu-miR-126b-3p
